Organism: Homo sapiens
Source: Human Phenotype Ontology gene annotations

Genes with this phenotype in their diseases (20):
- TSEN34 (tRNA splicing endonuclease subunit 34): Pontocerebellar hypoplasia type 2 (ORPHA:2524, frequent)
- KCNT1 (potassium sodium-activated channel subfamily T member 1): Sleep-related hypermotor epilepsy (ORPHA:98784, frequent)
- TSEN15 (tRNA splicing endonuclease subunit 15): Pontocerebellar hypoplasia type 2 (ORPHA:2524, frequent)
- DLAT (dihydrolipoamide S-acetyltransferase): pyruvate dehydrogenase E2 deficiency (OMIM:245348, 1/2); Pyruvate dehydrogenase E2 deficiency (ORPHA:79244, frequent)
- RHOBTB2 (Rho related BTB domain containing 2): developmental and epileptic encephalopathy, 64 (OMIM:618004, 4/10)
- CRH (corticotropin releasing hormone): Sleep-related hypermotor epilepsy (ORPHA:98784, frequent)
- CHRNA4 (cholinergic receptor nicotinic alpha 4 subunit): Sleep-related hypermotor epilepsy (ORPHA:98784, frequent)
- TSEN2 (tRNA splicing endonuclease subunit 2): Pontocerebellar hypoplasia type 2 (ORPHA:2524, frequent)
- TBC1D24 (TBC1 domain family member 24): Rolandic epilepsy-paroxysmal exercise-induced dystonia-writer's cramp syndrome (ORPHA:163727, frequent); Rolandic epilepsy-paroxysmal exercise-induced dystonia-writer's cramp syndrome (OMIM:608105, 6/6)
- PRDM13 (PR/SET domain 13): pontocerebellar hypoplasia, IIA 17 (OMIM:619909, 1/5)
- SEPSECS (Sep (O-phosphoserine) tRNA:Sec (selenocysteine) tRNA synthase): Pontocerebellar hypoplasia type 2 (ORPHA:2524, frequent)
- SLC2A1 (solute carrier family 2 member 1): encephalopathy due to GLUT1 deficiency (OMIM:606777)
- CHRNA2 (cholinergic receptor nicotinic alpha 2 subunit): Sleep-related hypermotor epilepsy (ORPHA:98784, frequent)
- PNKD (PNKD metallo-beta-lactamase domain containing): paroxysmal nonkinesigenic dyskinesia 1 (OMIM:118800)
- CHRNB2 (cholinergic receptor nicotinic beta 2 subunit): Sleep-related hypermotor epilepsy (ORPHA:98784, frequent)
- TSEN54 (tRNA splicing endonuclease subunit 54): Pontocerebellar hypoplasia type 2 (ORPHA:2524, frequent)
- PRRT2 (proline rich transmembrane protein 2): episodic kinesigenic dyskinesia 1 (OMIM:128200, 1/1); infantile convulsions and choreoathetosis (OMIM:602066, 23/24)
- FARS2 (phenylalanyl-tRNA synthetase 2, mitochondrial): Autosomal recessive spastic paraplegia type 77 (ORPHA:466722, occasional)
- CABP4 (calcium binding protein 4): Sleep-related hypermotor epilepsy (ORPHA:98784, frequent)
- DEPDC5 (DEP domain containing 5, GATOR1 subcomplex subunit): Sleep-related hypermotor epilepsy (ORPHA:98784, frequent)

Phenotype: Paroxysmal dystonia
A form of dystonia characterized by episodes of dystonia (often hemidystonia or generalized) lasting from minutes to hours. There are no dystonic symptoms between episodes.
Identifier: HP:0002268
Synonyms: Episodic dystonia
Parent terms: is a Dystonia
